GO term: adenylate cyclase-modulating G protein-coupled receptor signaling pathway
Species: Canis lupus familiaris
Database: Gene Ontology annotations
Description: A G protein-coupled receptor signaling pathway in which the signal is transmitted via the activation or inhibition of adenylyl cyclase activity and a subsequent change in the intracellular concentration of cyclic AMP (cAMP).
Identifier: GO:0007188
Synonyms: adenylate cyclase-modulating GPCR signaling pathway; G protein signaling, coupled to cAMP nucleotide second messenger; G protein signaling, coupled to cyclic AMP nucleotide second messenger; G protein signalling, coupled to cAMP nucleotide second messenger; G protein signalling, coupled to cyclic AMP nucleotide second messenger; G-protein signaling, coupled to cAMP nucleotide second messenger
Parent terms: is a G protein-coupled receptor signaling pathway
Child terms with annotated genes: adenylate cyclase-activating G protein-coupled receptor signaling pathway (153); adenylate cyclase-inhibiting G protein-coupled receptor signaling pathway (68)
Aspect: biological process
Evidence codes: IBA biological aspect of ancestor; IEA electronic annotation; ISS sequence or structural similarity

Genes annotated directly (2):
- PTH1R (parathyroid hormone 1 receptor): involved in, ISS; IEA
- RAPGEF2 (Rap guanine nucleotide exchange factor 2): involved in, ISS

Genes annotated directly: involved in, IEA (24):
ADCYAP1R1, ADGRG6, CALCR, CALCRL, CRHR1, CRHR2, DRD3, GCGR, GHRHR, GLP1R, GNA13, GNAI2, GNAL, GNAO1, GNAQ, GNAS, GNAT1, GPR171, GPR88, MRGPRD, MRGPRG, PTGIR, VIPR1, VIPR2

Genes annotated directly: involved in, IBA; IEA (10):
- GCG (glucagon)
- GIPR (gastric inhibitory polypeptide receptor)
- GLP2R (glucagon like peptide 2 receptor)
- GNA11 (G protein subunit alpha 11)
- GNA12 (G protein subunit alpha 12)
- GNA14 (G protein subunit alpha 14)
- GNA15 (G protein subunit alpha 15)
- HTR6 (5-hydroxytryptamine receptor 6)
- PTH2R (parathyroid hormone 2 receptor)
- SCTR (secretin receptor)

Genes annotated directly: involved in, IEA; IBA (5):
GNAI1, GNAI3, GNAT2, GNAT3, GNAZ

Further genes annotated to more specific terms (180):
A0A8I3NAA7, A0A8I3NGL1, ABCA1, ADCY1, ADCY2, ADCY3, ADCY4, ADCY5, ADCY6, ADCY7, ADCY8, ADCY9, ADCYAP1, ADGRB1, ADGRB3, ADGRD1, ADGRE1, ADGRE2, ADGRE3, ADGRE5, ADGRF1, ADGRF2, ADGRF3, ADGRF4, ADGRF5,
ADGRG1, ADGRG2, ADGRG3, ADGRG4, ADGRG5, ADGRL1, ADGRL2, ADGRL3, ADGRL4, ADM, ADM2, ADM5, ADORA2A, ADORA2B, ADORA3, ADRA1A, ADRA1B, ADRA1D, ADRA2A, ADRA2B, ADRA2C, ADRB1, ADRB2, ADRB3, AKAP12,
AKAP5, AVPR2, C3AR1, C5AR1, CALCA, CALCB, CASR, CHRM1, CHRM2, CHRM3, CHRM4, CHRM5, CNR2, CRSP-2, CRSP-3, CRSP-4, CXCL10, CXCL11, CXCR4, DGKQ, DRD1, DRD2, DRD4, DRD5, EMR4,
FFAR4, FPR2, FSHR, GAL, GHRH, GIP, GPBAR1, GPER1, GPHB5, GPR101, GPR119, GPR12, GPR146, GPR157, GPR176, GPR26, GPR3, GPR37, GPR37L1, GPR4, GPR6, GPR61, GPR62, GPR65, GPR68,
GRIK3, GRM1, GRM2, GRM3, GRM4, GRM5, GRM6, GRM7, GRM8, HRH3, HRH4, HTR1A, HTR1B, HTR1D, HTR1E, HTR1F, HTR4, HTR5A, HTR7, INSL3, LGR4, LGR5, LGR6, LHCGR, LOC106560021,
LOC119868797, LOC484897, LPAR1, LPAR2, LPAR3, MC1R, MC2R, MC3R, MC4R, MC5R, MTNR1A, NMUR1, NMUR2, NPY1R, NPY2R, OPN3, OPN4, OR51E2, OR6A2, OXTR, P2RY12, PALM, PDE2A, PRKACA, PRKAR1A,
PRKAR1B, PRKAR2A, PRKX, PSAP, PTGER1, PTGER2, PTGER3, PTGER4, PTGFR, PTH, PTHLH, RAMP1, RAP1A, RXFP1, RXFP2, S1PR1, S1PR2, S1PR3, S1PR4, S1PR5, SCT, SMO, TAAR5, TACR1, TACR2,
TBXA2R, TMEM116, TSHR, UCN3, VIP
